# mammary epithelium

Organism: Mus musculus
Source: TISSUES (Jensen lab), knowledge channel; confidence from 1 to 5
Aspect: BrendaTissueOBO

The human breast epithelium is a branching ductal system composed of an inner layer of polarized luminal epithelial cells and an outer layer of myoepithelial cells that terminate in distally located terminal duct lobular units (TDLUs).

Genes annotated directly (2):
- Arfgap2 (ARF GTPase activating protein 2): confidence 4, UniProtKB-RC
- Sgk1 (serum/glucocorticoid regulated kinase 1): confidence 4, UniProtKB-RC

Identifier: BTO:0001430
Parent terms: is a breast epithelium
